Curated Gene Ontology annotations of one organism
Evidence codes: ISS sequence or structural similarity

mitochondrial inner membrane (cellular component, GO:0005743)
- MT-CYB (Cytochrome b): located in, ISS

Organism: Mogera tokudae
